Organism: Homo sapiens
Source: miEAA, miRPathDB WikiPathways mature

microRNAs (25):
hsa-miR-34a-5p, hsa-miR-150-3p, hsa-miR-3142, hsa-miR-199a-5p, hsa-miR-99b-3p, hsa-miR-494-3p, hsa-let-7a-2-3p, hsa-miR-187-3p, hsa-miR-7-5p, hsa-miR-146a-5p, hsa-miR-550a-3p, hsa-miR-938, hsa-miR-490-5p, hsa-miR-3157-3p, hsa-miR-1245b-5p, hsa-miR-9-3p, hsa-let-7g-3p, hsa-miR-451a, hsa-miR-5000-5p, hsa-miR-224-5p, hsa-miR-29a-3p, hsa-miR-6882-5p, hsa-miR-1246, hsa-miR-196b-5p, hsa-miR-6886-3p

microRNA set: Alzheimers Disease
